microRNA set: GUCUAGG
Species: Sus scrofa
Database: miEAA, miRBase Seed family mature

microRNAs (1):
- ssc-miR-9853-5p
